Organism: Sus scrofa
Source: Gene Ontology annotations
Aspect: biological process
Evidence codes: IBA biological aspect of ancestor; IEA electronic annotation

Genes annotated directly (2):
- CTIF: involved in, IBA; IEA
- EIF2AK1: involved in, IBA; IEA

Genes annotated directly: involved in, IBA (4):
- MIF4GD (MIF4G domain containing)
- PAIP1 (poly(A) binding protein interacting protein 1)
- IMPACT (impact RWD domain protein)
- EIF2AK3

Genes annotated directly: involved in, IEA (12):
ALKBH1, BZW1, BZW2, EIF1, EIF3K, EIF4G1, EIF4G2, EIF5B, KLHL25, NCBP1, NCBP2, PPP1R15A

Further genes annotated to more specific terms (28):
- AGO2 (argonaute RISC catalytic component 2)
- BOLL (boule homolog, RNA binding protein)
- DDX3X (DEAD-box helicase 3 X-linked)
- DHX29 (DExH-box helicase 29)
- DNAJC3 (DnaJ heat shock protein family (Hsp40) member C3)
- EIF2AK4
- EIF2B2
- EIF2B5
- EIF2S1
- EIF4EBP1
- EIF4EBP2
- EIF4EBP3
- GIGYF1 (GRB10 interacting GYF protein 1)
- GIGYF2 (GRB10 interacting GYF protein 2)
- HABP4 (hyaluronan binding protein 4)
- HHEX (hematopoietically expressed homeobox)
- METTL3 (methyltransferase 3, N6-adenosine-methyltransferase complex catalytic subunit)
- MTOR (mechanistic target of rapamycin kinase)
- NCK1 (NCK adaptor protein 1)
- PAIP2 (poly(A) binding protein interacting protein 2)
- PAIP2B (poly(A) binding protein interacting protein 2B)
- PKP1 (plakophilin 1)
- RPL13A (ribosomal protein L13a)
- RPS6KB1 (ribosomal protein S6 kinase B1)
- RPS6KB2 (ribosomal protein S6 kinase B2)
- UHMK1 (U2AF homology motif kinase 1)
- YTHDF2 (YTH N6-methyladenosine RNA binding protein F2)
- YTHDF3 (YTH N6-methyladenosine RNA binding protein F3)

GO term: regulation of translational initiation
Any process that modulates the frequency, rate or extent of translational initiation.
Identifier: GO:0006446
Parent terms: is a regulation of translation
Regulates: regulates translational initiation
Child terms with annotated genes: regulation of translational initiation in response to stress (4); negative regulation of translational initiation (12); positive regulation of translational initiation (17); regulation of cytoplasmic translational initiation (7); regulation of translational initiation by tRNA modification (1)
